GO term: positive regulation of type II interferon production
Species: Xenopus tropicalis
Database: Gene Ontology annotations
Description: Any process that activates or increases the frequency, rate, or extent of interferon-gamma production. Interferon-gamma is also known as type II interferon.
Identifier: GO:0032729
Synonyms: positive regulation of interferon-gamma production; up regulation of interferon-gamma production; up-regulation of interferon-gamma production; upregulation of interferon-gamma production
Parent terms: is a positive regulation of cytokine production; is a regulation of type II interferon production
Regulates: positively regulates type II interferon production
Aspect: biological process
Evidence codes: IBA biological aspect of ancestor

Genes annotated directly (1):
- hspd1 (heat shock protein family D (Hsp60) member 1): involved in, IBA
